Organism: Mus musculus
Source: DIANA-TarBase v9

Targets supported by HITS-CLIP (2):
Rragd, Ddost

microRNA: mmu-miR-466p-5p
